Organism: Homo sapiens
Source: GenCC gene-disease validity submissions

Genes (1):
- ALDH18A1 (aldehyde dehydrogenase 18 family member A1): moderate (autosomal dominant, Ambry Genetics); moderate (semidominant, Ambry Genetics); strong (autosomal dominant, Genomics England PanelApp); strong (autosomal dominant, Labcorp Genetics (formerly Invitae)) PMID:1308362 PMID:2632089; 2 more

Disease: cutis laxa, autosomal dominant 3
Identifier: MONDO:0014706
